protein kinase C binding
Danio rerio, ZFIN single-gene phenotypes, by affected structure or process

Binding to protein kinase C.

Identifier: GO:0005080
Synonyms: PKC alpha binding; PKC binding; PKC delta binding; PKC eta binding
Parent terms: is a protein kinase binding
Aspect: molecular function

Genes whose perturbation gives this phenotype (1):
- lnc.veal2: (decreased process quality) lnc.veal2<gib005/+>; sd2Tg/sd2Tg; y1Tg/y1Tg ZDB-PUB-210629-39
